Organism: Caenorhabditis elegans
Source: WormEnrichr library Coexpression Predicted GO Biological Process 2018
Set type: genes predicted for the term from their co-expression with genes already linked to it

Genes (165):
act-2, air-1, akt-1, aptf-3, ari-1.2, ari-1.3, ari-1.4, asfl-1, bath-41, bath-42, bub-3, C04B4.2, capg-2, ccch-5, cdc-25.1, cdk-1, cec-3, ced-2, cpb-3, cpna-3, cpsf-4, crn-1, ctf-4, cul-1, cyb-1,
cyb-2.1, cyb-2.2, cyy-1, dct-13, dlc-1, dpl-1, dscc-1, dsh-2, dvc-1, E02H4.6, efl-1, ensa-1, ergo-1, eri-5, F19B6.1, F38C2.7, F56F11.4, fbxl-2, fem-3, flh-1, fndc-1, fzy-1, gad-1, gld-3, gmpr-1,
gna-2, gpd-1, gpd-4, gtf-2E1, gtf-2H2C, hsr-9, htp-2, ifet-1, ify-1, imp-1, inx-22, K08E4.2, lab-1, lag-1, lin-53, lin-54, lin-65, lmn-1, lrr-1, M57.2, mcm-10, mcm-4, mcm-7, mdf-2, mdt-8,
meg-1, meg-2, meg-3, meg-4, mei-1, mex-5, mex-6, mig-5, mlh-1, mom-2, mrg-1, nasp-2, npp-18, npp-19, npp-22, orc-5, ostb-1, pash-1, patr-1, pbs-2, pbs-7, pcn-1, pdr-1, pgm-3, pie-1,
pigv-1, plk-1, pold-2, pos-1, pqn-51, prmt-9, prp-19, prps-1, psf-1, puf-6, rad-23, rad-51, ran-1, rba-1, rfc-2, rfc-3, rnh-2, rnr-1, rnr-2, rpa-1, rpa-2, rpn-13, rpn-6.1, rpn-7, rpn-9,
rpt-1, rpt-2, rpt-4, rpt-5, rsa-1, san-1, sel-10, sip-1, skr-2, slc-17.2, slx-1, smg-4, smn-1, spn-4, srdf-2.1, sun-1, sur-6, sut-6, syx-4, T19H12.2, tba-1, tba-2, tbg-1, tbp-1, tdp-1,
toe-2, tsp-12, ubc-7, ubc-9, ung-1, vps-39, vps-72, wdr-5.1, xpo-2, Y116A8C.19, Y60A9.3, zen-4, zhp-3, zif-1, zipt-2.4

Set: 3'-UTR-mediated mRNA destabilization (GO:0061158)
